Set: HP_PREDOMINANTLY_LOWER_LIMB_LYMPHEDEMA
Species: Homo sapiens
Database: MSigDB 2026.2.Hs, Human Phenotype Ontology
Description: Predominantly lower limb lymphedema. Localized fluid retention and tissue swelling caused by a compromised lymphatic system, affecting mainly the legs. [https://orcid.org/0000-0002-0736-9199]
Exact source: HP:0003550

Members (7):
CELSR1 DNMT1 GJC2 FLT4 SOX18 FOXC2 EPHB4
